Disease: otosclerosis
Species: Homo sapiens
Database: GenCC gene-disease validity submissions
Identifier: MONDO:0005349

Genes (1):
- SMARCA4 (SWI/SNF related BAF chromatin remodeling complex subunit ATPase 4): strong (autosomal dominant, PanelApp Australia) PMID:22426308 PMID:37399313
